Organism: Homo sapiens
Source: Enrichr library CORUM
Set type: subunits of a protein complex or assembly
Resource: http://mips.helmholtz-muenchen.de/genre/proj/corum/

Genes (9):
H1-1, HDAC3, ACTB, RBL1, HDAC1, EMD, H3C10, LMO7, BANF1

Set: Emerin regulatory complex (human)
